# vitamin B6 metabolic process

Organism: Bos taurus
Source: Gene Ontology annotations
Aspect: biological process
Evidence codes: IBA biological aspect of ancestor; IEA electronic annotation

The chemical reactions and pathways involving any of the vitamin B6 compounds: pyridoxal, pyridoxamine and pyridoxine and the active form, pyridoxal phosphate.

Genes annotated directly (3):
- PLPBP (pyridoxal phosphate binding protein): involved in, IBA
- PNPO (pyridoxamine 5'-phosphate oxidase): involved in, IEA
- PDXK (pyridoxal kinase): involved in, IEA

Further genes annotated to more specific terms (1):
- PDXP (pyridoxal phosphatase)

Identifier: GO:0042816
Synonyms: vitamin B6 metabolism
Parent terms: is a vitamin metabolic process; is a pyridine-containing compound metabolic process
Child terms with annotated genes: pyridoxine metabolic process (1); vitamin B6 biosynthetic process (2); vitamin B6 catabolic process (1); pyridoxal 5'-phosphate metabolic process (3)
